Compound: PD091685
Species: Homo sapiens
Database: Probes & Drugs

Targets (4):
- ADORA2B (adenosine A2b receptor): cellular pActivity 8.27
- ADORA2A (adenosine A2a receptor): biochemical pActivity 6.6
- ADORA1 (adenosine A1 receptor): biochemical pActivity 7.11
- ADORA3 (adenosine A3 receptor): cellular pActivity 6.68
